# positive regulation of CD4-positive, alpha-beta T cell differentiation

Organism: Macaca mulatta
Source: Gene Ontology annotations
Aspect: biological process
Evidence codes: IEA electronic annotation

Any process that activates or increases the frequency, rate or extent of CD4-positive, alpha-beta T cell differentiation.

Genes annotated directly: involved in, IEA (4):
NCKAP1L, AP3B1, SOCS1, ZBTB7B

Further genes annotated to more specific terms (14):
BRD2, RARA, SOCS5, NLRP3, IL18, NXPE3, MAMU-DRA, OPA1, KLHL25, PRKCZ, IL23A, EP300, MALT1, ANXA1

Identifier: GO:0043372
Synonyms: positive regulation of CD4-positive T lymphocyte differentiation; positive regulation of CD4-positive T-cell differentiation; positive regulation of CD4-positive T-lymphocyte differentiation; positive regulation of CD4-positive, alpha beta T cell differentiation; positive regulation of CD4-positive, alpha beta T lymphocyte differentiation; positive regulation of CD4-positive, alpha beta T-cell differentiation
Parent terms: is a regulation of CD4-positive, alpha-beta T cell differentiation; is a positive regulation of alpha-beta T cell differentiation; is a positive regulation of CD4-positive, alpha-beta T cell activation
Regulates: positively regulates CD4-positive, alpha-beta T cell differentiation
Child terms with annotated genes: positive regulation of CD4-positive, CD25-positive, alpha-beta regulatory T cell differentiation (2); positive regulation of T-helper cell differentiation (12)
